# regulation of cholangiocyte proliferation

Organism: Sus scrofa
Source: Gene Ontology annotations
Aspect: biological process
Evidence codes: IEA electronic annotation

Any process that modulates the frequency, rate or extent of cholangiocyte proliferation.

Genes annotated directly (1):
- PKHD1 (PKHD1 ciliary IPT domain containing fibrocystin/polyductin): involved in, IEA

Identifier: GO:1904054
Synonyms: regulation of hepatoblast proliferation
Parent terms: is a regulation of epithelial cell proliferation
Regulates: regulates cholangiocyte proliferation
